DOXYCYCLINE CALCIUM
Homo sapiens, DGIdb

Targets (4):
- MMP8 (matrix metallopeptidase 8): inhibitor; ChEMBL
- MMP13 (matrix metallopeptidase 13): inhibitor; ChEMBL
- MMP7 (matrix metallopeptidase 7): inhibitor; ChEMBL
- MMP1 (matrix metallopeptidase 1): inhibitor; ChEMBL
